Gene list: HINFP
Species: Homo sapiens
Database: Harmonizome dataset Pathway Commons Protein-Protein Interactions
Description: histone H4 transcription factor. This gene encodes a transcription factor that interacts with methyl-CpG-binding protein-2 (MBD2), a component of the MeCP1 histone deacetylase (HDAC) complex, and plays a role in DNA methylation and transcription repression. Alternatively spliced transcript variants have been found for this gene.[provided by RefSeq, Aug 2011] (NCBI Entrez Gene Database, 25988)
Link: http://www.ncbi.nlm.nih.gov/gene/25988
Set type: interacting protein
Association: protein-protein associations from low-throughput or high-throughput protein-protein interaction data
Measurement: association by data aggregation

Genes (34):
ATN1, CDYL2, DHX9, EFTUD2, ELP4, GSPT1, HDAC1, IHO1, JUND, MBD2, MDC1, MIF4GD, MKI67, MORF4L1, NIPBL, NPAT, NPDC1, NRF1, PRRC2C, RBM17, RBM26, RPUSD4, SREBF2, SRRM2, THAP7,
TLE3, TP53, TRA2B, TRAF2, TRIM39, TRIM44, TTF2, U2AF1, ZNHIT1
